Organism: Homo sapiens
Source: MSigDB 2026.2.Hs, GO biological process

Members (12):
PLXNA3 SEMA3A NRP2 SEMA3F KIF14 TFAP2A PAX2 NRP1 HSPA5 EGR2 PLXNA4 DLL1

Set: GOBP_ANATOMICAL_STRUCTURE_ARRANGEMENT
anatomical structure arrangement
Exact source: GO:0048532
